# neurotrophin signaling pathway

Organism: Macaca mulatta
Source: Gene Ontology annotations
Aspect: biological process
Evidence codes: IEA electronic annotation

The series of molecular signals initiated by neurotrophin binding to its receptor on the surface of a target cell, and ending with the regulation of a downstream cellular process, e.g. transcription. Neurotrophins are a family of secreted growth factors that induce the survival, development, and function of neurons.

Genes annotated directly (2):
- NTRK3 (neurotrophic receptor tyrosine kinase 3): involved in, IEA
- NTRK2 (neurotrophic receptor tyrosine kinase 2): involved in, IEA

Further genes annotated to more specific terms (8):
BDNF, ZFYVE27, NTRK1, KIDINS220, NTF4, AKT1S1, A0A1D5QE29, NTF3

Identifier: GO:0038179
Synonyms: neurotrophin receptor signaling pathway
Parent terms: is a cell surface receptor signaling pathway; part of cellular response to growth factor stimulus
Child terms with annotated genes: nerve growth factor signaling pathway (6); neurotrophin TRK receptor signaling pathway (4)
